Organism: Caenorhabditis elegans
Source: WormCat

Genes (3):
- W04B5.5 (non-specific serine/threonine protein kinase)
- akt-1 (Serine/threonine-protein kinase akt-1)
- akt-2 (Serine/threonine-protein kinase akt-2)

Category: Signaling: AKT
